succinate import across plasma membrane
Schizosaccharomyces pombe, Gene Ontology annotations

The directed movement of succinate from outside of a cell, across the plasma membrane and into the cytosol.

Identifier: GO:0098720
Synonyms: succinate import into cell
Parent terms: is a succinate transmembrane transport; is a import across plasma membrane
Aspect: biological process
Evidence codes: IMP mutant phenotype

Genes annotated directly (1):
- mae1 (plasma membrane malate/succinate:proton symporter Mae1): involved in, IMP PMID:8750236
